Gene list: Protein-tyrosine phosphatase, active site
Species: Homo sapiens
Database: Harmonizome dataset InterPro Predicted Protein Domain Annotations
Link: https://www.ebi.ac.uk/interpro/entry/IPR016130
Set type: protein domain
Association: protein-protein domain associations by sequence similarity to domain signatures
Measurement: association by computational motif search

Genes (72):
PTPN9, SSH3, MTMR4, PTPRN2, DUSP14, PTPN3, DUSP3, PTPRD, PTPRE, DUSP5, PTPRM, SSH2, DUSP18, PTPRT, DUSP11, SSH1, DUSP10, DUSP1, PTPRS, MTMR2, RNGTT, DUSP4, PTPN11, TPTE2, MTMR8,
PTEN, DUSP23, DUSP15, PTPN4, PTPN23, MTMR3, PTPRB, PTPN14, CDC14B, CDC14A, PTPRU, PTPN5, PTPRC, DUSP13B, PTPN12, PTPRO, PTPN21, MTM1, PTPRR, DUSP8, DUSP21, DUSP26, MTMR6, PTPRF, PTPN22,
PTPN20, DUSP29, PTPRJ, PTPMT1, MTMR7, PTPN1, PTPN2, PTPN7, DUSP16, PTPN18, PTPDC1, PTPRG, MTMR14, PTPRZ1, PTPN6, PTPRK, PTPRN, EPM2A, MTMR1, TPTE, DUSP2, PTPRA
